Organism: Homo sapiens
Source: Harmonizome dataset HMDB Metabolites of Enzymes
Set type: metabolite
Association: protein-metabolite associations by manual literature curation
Measurement: association by literature curation

Genes (34):
- SLC27A1 (solute carrier family 27 member 1)
- LIPE (lipase E, hormone sensitive type)
- CD36 (CD36 molecule (CD36 blood group))
- P4HB (prolyl 4-hydroxylase subunit beta)
- CPT1A (carnitine palmitoyltransferase 1A)
- MGLL (monoglyceride lipase)
- LIPA (lipase A, lysosomal acid type)
- MOGAT1 (monoacylglycerol O-acyltransferase 1)
- APOE (apolipoprotein E)
- APOB (apolipoprotein B)
- LIPC (lipase C, hepatic type)
- LPL (lipoprotein lipase)
- DGAT2 (diacylglycerol O-acyltransferase 2)
- PNPLA4 (patatin like domain 4, phospholipase and triacylglycerol lipase)
- LIPF (lipase F, gastric type)
- CETP (cholesteryl ester transfer protein)
- DGAT1 (diacylglycerol O-acyltransferase 1)
- CES1 (carboxylesterase 1)
- PNPLA3 (patatin like domain 3, 1-acylglycerol-3-phosphate O-acyltransferase)
- PLB1 (phospholipase B1)
- PNLIPRP1 (pancreatic lipase related protein 1)
- MOGAT3 (monoacylglycerol O-acyltransferase 3)
- MTTP (microsomal triglyceride transfer protein)
- LIPG (lipase G, endothelial type)
- CEL (carboxyl ester lipase)
- CPT1B (carnitine palmitoyltransferase 1B)
- APOC3 (apolipoprotein C3)
- APOA1 (apolipoprotein A1)
- CPT2 (carnitine palmitoyltransferase 2)
- PNLIP (pancreatic lipase)
- MOGAT2 (monoacylglycerol O-acyltransferase 2)
- APOA5 (apolipoprotein A5)
- PNLIPRP2 (pancreatic lipase related protein 2 (gene/pseudogene))
- APOA4 (apolipoprotein A4)

Set: TG(22:5(4Z,7Z,10Z,13Z,16Z)/20:2n6/20:4(8Z,11Z,14Z,17Z))
Link: http://www.hmdb.ca/metabolites/HMDB55048
